Disease: immunodeficiency 46
Species: Rattus norvegicus
Database: Alliance of Genome Resources disease annotations
Description: A combined T cell and B cell immunodeficiency characterized by hypo- or agammaglobulinemia, normal lymphocyte counts, intermittent neutropenia, intermittent thrombocytopenia, decreased numbers of memory B cells, impaired immunoglobulin class-switching, and decreased proliferative responses of T cells that has material basis in homozygous or compound heterozygous mutation in the TFRC gene on chromosome 3q29.
Identifier: DOID:0111948
Synonyms: CID due to TFRC deficiency; combined immunodeficiency due to TFRC deficiency; IMD46; TFRC-related combined immunodeficiency; TFRC-RELATED CONDITION
Parent terms: is a autosomal recessive disease; is a combined T cell and B cell immunodeficiency
Evidence codes: IEA electronic annotation

Associated genes (1):
- Tfrc (transferrin receptor): implicated via orthology, IEA based on TFRC (Hsa)
